Compound: FLUVOXAMINE MALEATE
Species: Homo sapiens
Database: DSigDB
Evidence: approved drug, PubChem bioassay activity

Targets (7):
- APAF1 (apoptotic peptidase activating factor 1)
- APOBEC3G (apolipoprotein B mRNA editing enzyme catalytic subunit 3G)
- SLC6A4 (solute carrier family 6 member 4)
- TDP1 (tyrosyl-DNA phosphodiesterase 1): Potency 12.9953 uM; Potency 20.5962 uM
- TNNC1 (troponin C1, slow skeletal and cardiac type)
- TNNI3 (troponin I3, cardiac type)
- TNNT2 (troponin T2, cardiac type)
